PMC8530322-pone.0258316.s002.xlsx-GG 776 no-AA 776 no-Symbol TEAD1
Homo sapiens, Enrichr library Rummagene transcription factors

Study: PMC8530322
Set type: gene sets mined from supplementary tables of open-access papers
Resource: https://rummagene.com/

Genes (226):
FCGR1BP, YWHAE, ADGRE2, CHIT1, MIB1, GPHN, ENO3, RAMP1, SLC9A5, FRMD4B, THOC5, PRPSAP2, TAPT1, SMARCB1, HPGD, CCL25, CRNKL1, ZNG1F, ATP2A1, PCM1, CCNJL, PRAM1, RUFY4, SLC8B1, CCL7,
VPS13D, CHI3L1, FIGNL1, PPP1R13B, CYP2D7, TSNAXIP1, TVP23C, NAIP, CRYZ, SMC1B, CTNND1, INTS13, PODXL, EZH1, PDPK2P, NABP1, TCAF2, GSTM5, CDK2, DMAC1, MARK2, BRD3OS, ACACB, GCA, STXBP4,
NMNAT3, MKLN1, TOGARAM2, CCL24, EPS8L1, LILRA5, RWDD3, MMP8, BBIP1, MXI1, COL8A2, ZNG1E, HS1BP3, RABGGTA, MAPK11, TVP23C-CDRT4, PKIB, ANKMY1, FAM76A, SERPINE1, ACTG1, MGAT1, MGAT5B, MSR1, FAM53B,
ITGB2, YTHDF3, ARMCX2, RPS2, ACSF3, ERCC1, GCSH, IL1RN, CBY1, PLA2G4C, ALKBH8, MMP12, DMPK, MYOM2, HCAR3, SLC25A29, IP6K2, FAM131B, CA6, CDC50A, NAPEPLD, SLC7A6, CTTNBP2, PHF20, POR,
TVP23B, HIBCH, SPECC1, PMM2, PGF, PLCB1, GSTM1, ELL3, DEFA5, CCDC9B, LUC7L3, PSMA4, CYP2D6, NPHP3, LGALS2, GPT2, PDPK1, CACNB2, ADGRE5, RBM20, MECP2, TAF1C, CCL8, IRF3, ST8SIA1,
RNF212, COPS3, PLK4, ARSB, CLEC7A, NCOA4, CD3G, GSTM2, PHGDH, ATP2A3, SH3YL1, NSUN2, PDE8B, DZANK1, SLC3A1, GNG2, CLEC12A, USP7, F3, TCAF2C, SDC2, SLCO2B1, ZNF385C, CALHM6, FABP3,
POLL, LRRC1, CALB2, FGL2, MSANTD4, DARS1, OLR1, PPP6R3, CSF3R, MRPL4, UBE2I, FLACC1, SYDE1, NPR1, FABP2, ARID2, MOK, CCDC112, TP63, ALDH1A2, TOP3A, PIGV, FCGR1A, MERTK, HEY1,
HCAR2, SCIN, AKR1E2, SYCE1, PSEN2, AOAH, DCSTAMP, SYPL2, ARFRP1, ZNG1A, NCAPD2, CYP27B1, ZNF212, PGM3, SPNS3, NFATC3, ZNG1C, HK3, CALCOCO2, TM4SF19, DHRSX, AGAP1, OCSTAMP, ZNG1B, HSD17B4,
WARS1, WAC, MDGA1, ARHGEF10L, KRT72, SMARCA2, PARP3, GSTM3, NSG1, ZNF180, WASF3, PGS1, IL11, ARL8B, CIB2, CAPG, PRPS1, OLIG1, TNFRSF1A, SPINT2, RAB27A, MTHFSD, LPL, C1QA, TMEM121,
STX12
